microRNA set: NONHSAG055591
Species: Homo sapiens
Database: miEAA, NPInter precursor

microRNAs (1):
hsa-mir-222
